Organism: Mus musculus
Source: miEAA, miRWalk GO mature

microRNAs (22):
- mmu-let-7b-5p
- mmu-let-7d-5p
- mmu-let-7e
- mmu-let-7e-5p
- mmu-miR-124-3p
- mmu-miR-136-5p
- mmu-miR-15a-5p
- mmu-miR-17-5p
- mmu-miR-181a-5p
- mmu-miR-19b-3p
- mmu-miR-223-3p
- mmu-miR-24-3p
- mmu-miR-26a-5p
- mmu-miR-301b-3p
- mmu-miR-30e-5p
- mmu-miR-34b-5p
- mmu-miR-362-5p
- mmu-miR-425-5p
- mmu-miR-451a
- mmu-miR-541-5p
- mmu-miR-7b-5p
- mmu-miR-9-5p

microRNA set: GO0045471 response to ethanol
